# fabp5

Organism: Homo sapiens
Source: Harmonizome dataset GeneRIF Biological Term Annotations
Set type: biological term
Association: gene-biological term associations from literature-supported statements describing functions of genes
Measurement: association by literature curation

fatty acid binding protein 5 (psoriasis-associated). This gene encodes the fatty acid binding protein found in epidermal cells, and was first identified as being upregulated in psoriasis tissue. Fatty acid binding proteins are a family of small, highly conserved, cytoplasmic proteins that bind long-chain fatty acids and other hydrophobic ligands. FABPs may play roles in fatty acid uptake, transport, and metabolism. Polymorphisms in this gene are associated with type 2 diabetes. The human genome contains many pseudogenes similar to this locus.[provided by RefSeq, Feb 2011] (NCBI Entrez Gene Database, 2171)

Genes (10):
FABP2, FABP3, FABP5, FABP7, KRAS, NR4A2, PDCD4, PPARD, S100A8, SOD2
